Set: membrane repolarization during action potential
Species: Homo sapiens
Database: Harmonizome dataset GO Biological Process Annotations 2025
Description: The process in which ions are transported across a membrane such that the membrane potential changes in the direction from the positive membrane potential at the peak of the action potential towards the negative resting potential. (Gene Ontology, GO_0086011)
Link: http://amigo.geneontology.org/amigo/term/GO:0086011
Set type: biological process
Association: gene-biological process associations from curated gene annotations
Measurement: association by literature curation

Genes (16):
- KCNQ1 (potassium voltage-gated channel subfamily Q member 1)
- KCNE3 (potassium voltage-gated channel subfamily E regulatory subunit 3)
- KCNE2 (potassium voltage-gated channel subfamily E regulatory subunit 2)
- KCNE4 (potassium voltage-gated channel subfamily E regulatory subunit 4)
- KCNJ2 (potassium inwardly rectifying channel subfamily J member 2)
- KCNIP2 (potassium voltage-gated channel interacting protein 2)
- KCNH6 (potassium voltage-gated channel subfamily H member 6)
- KCNE5 (potassium voltage-gated channel subfamily E regulatory subunit 5)
- KCNH2 (potassium voltage-gated channel subfamily H member 2)
- KCNK16 (potassium two pore domain channel subfamily K member 16)
- KCND3 (potassium voltage-gated channel subfamily D member 3)
- YWHAE (tyrosine 3-monooxygenase/tryptophan 5-monooxygenase activation protein epsilon)
- ATP1B1 (ATPase Na+/K+ transporting subunit beta 1)
- ATP1A4 (ATPase Na+/K+ transporting subunit alpha 4)
- KCNE1 (potassium voltage-gated channel subfamily E regulatory subunit 1)
- KCNA1 (potassium voltage-gated channel subfamily A member 1)
